microRNA set: UUGGGAU
Species: Homo sapiens
Database: miEAA, miRBase Seed family mature

microRNAs (1):
hsa-miR-6513-5p
